# positive regulation of reticulophagy

Organism: Nakaseomyces glabratus CBS 138
Source: Gene Ontology annotations
Aspect: biological process
Evidence codes: IEA electronic annotation

Any process that increases the frequency, rate or extent of reticulophagy.

Genes annotated directly (1):
- IRE1 (bifunctional endoribonuclease/protein kinase IRE1): acts upstream of or within, IEA

Identifier: GO:0140501
Synonyms: positive regulation of autophagy of the endoplasmic reticulum; positive regulation of autophagy of the ER; positive regulation of endoplasmic reticulum autophagy; positive regulation of ER autophagy; positive regulation of ER-phagy
Parent terms: is a positive regulation of macroautophagy; is a regulation of reticulophagy
Regulates: positively regulates reticulophagy
